Structure: TR.a
Species: Caenorhabditis elegans
Database: WormBase anatomy annotations
Description: cell, which is the anterior descendent of TR.
Identifier: WBbt:0006995
Parent terms: is a post-embryonic cell

Genes expressed here (7):
- ceh-20 (Homeobox protein ceh-20): WBPaper00027741
- let-19 (Mediator of RNA polymerase II transcription subunit 13): WBPaper00025050
- psa-3 (Transcriptional coregulator psa-3): WBPaper00027741
- lin-17 (Frizzled-4): WBPaper00027345
- tcl-2 (T-cell defective protein 2): WBPaper00005832
- dpy-22 (Mediator of RNA polymerase II transcription subunit 12): WBPaper00025050
- mom-2 (Protein mom-2): WBPaper00045644
